Organism: Drosophila melanogaster
Source: Gene Ontology annotations
Aspect: biological process
Evidence codes: IMP mutant phenotype

Genes annotated directly (1):
- eve (even skipped): involved in, IMP PMID:19233157

GO term: adult heart development
The process whose specific outcome is the progression of the adult heart over time, from its formation to the mature structure.
Identifier: GO:0007512
Parent terms: is a heart development
